GOBP_PROTEIN_LOCALIZATION_TO_VACUOLE
Mus musculus, MSigDB 2026.2.Mm, GO biological process

protein localization to vacuole

Exact source: GO:0072665

Members (98):
Clu Ogt Vps37b Ate1 Rraga Pik3c3 Kics2 Sh3bp4 Zdhhc19 Mon1b Rtn4 Ncoa4 Ptpn23 Nprl2 Meak7 Akt1 Ap3d1 Glmp Ywhag Hdac6 Stam Mat2a Snx16 Rptor Vps41
Nlk Laptm5 Zdhhc3 Ubr4 Vps37d Lhcgr Becn1 Lyset Vps4a Vps36 Zfyve16 Depdc5 Lamtor4 Nmt1 Hspa8 Mfsd1 Ap4m1 Vps8 Gpr137b Lypla1 Lamtor5 Sh3glb1 Mon2 Prmt1 Lmbrd1
Vps37c Gnptab Kat5 Wdr24 Ube3a Rragc Vps37a Vps25 Rab7 Vps28 Sqstm1 Ap3b1 Prkaa1 Samtor Prkaa2 Zdhhc12 Atg14 Smurf1 Nbr1 Igtp Irgm2 Rnf152 Cd81 Kptn Szt2
Vps53 Sorl1 Gga3 Ndp Kcmf1 Rock2 Vps54 Nedd4 Lamtor1 Pik3r4 Umod Hgs Igf2r Gcc2 Sort1 M6pr Gpr155 Mon1a Atp13a2 Snf8 Lamp2 Irgm1 Scarb2
